TLR7
Homo sapiens, Harmonizome dataset Pathway Commons Protein-Protein Interactions

toll-like receptor 7. The protein encoded by this gene is a member of the Toll-like receptor (TLR) family which plays a fundamental role in pathogen recognition and activation of innate immunity. TLRs are highly conserved from Drosophila to humans and share structural and functional similarities. They recognize pathogen-associated molecular patterns (PAMPs) that are expressed on infectious agents, and mediate the production of cytokines necessary for the development of effective immunity. The various TLRs exhibit different patterns of expression. This gene is predominantly expressed in lung, placenta, and spleen, and lies in close proximity to another family member, TLR8, on chromosome X. [provided by RefSeq, Jul 2008] (NCBI Entrez Gene Database, 51284)

Link: http://www.ncbi.nlm.nih.gov/gene/51284
Set type: interacting protein
Association: protein-protein associations from low-throughput or high-throughput protein-protein interaction data
Measurement: association by data aggregation

Genes (18):
- MLF1 (myeloid leukemia factor 1)
- CTSS (cathepsin S)
- IRAK2 (interleukin 1 receptor associated kinase 2)
- UBE2V1 (ubiquitin conjugating enzyme E2 V1)
- UBE2N (ubiquitin conjugating enzyme E2 N)
- IRF7 (interferon regulatory factor 7)
- LGMN (legumain)
- MLF2 (myeloid leukemia factor 2)
- MYD88 (MYD88 innate immune signal transduction adaptor)
- GRAMD1A (GRAM domain containing 1A)
- AARSD1 (alanyl-tRNA synthetase domain containing 1)
- TICAM2 (TIR domain containing adaptor molecule 2)
- IRAK4 (interleukin 1 receptor associated kinase 4)
- IRAK1 (interleukin 1 receptor associated kinase 1)
- CTSK (cathepsin K)
- PSMD2 (proteasome 26S subunit ubiquitin receptor, non-ATPase 2)
- TICAM1 (TIR domain containing adaptor molecule 1)
- CTSB (cathepsin B)
